MP_ABNORMAL_CORONARY_ARTERY_MORPHOLOGY
Mus musculus, MSigDB 2026.2.Mm, Mammalian Phenotype Ontology

any structural anomaly of any of the arteries that branch from the ascending aorta to supply blood to the heart

Exact source: MP:0004111

Members (29):
- 1700067K01Rik (RIKEN cDNA 1700067K01 gene)
- Adm (adrenomedullin)
- Ahr (aryl-hydrocarbon receptor)
- Arid2 (AT-rich interaction domain 2)
- Dnaaf4 (dynein axonemal assembly factor 4)
- Dync2h1 (dynein cytoplasmic 2 heavy chain 1)
- Enpp1 (ectonucleotide pyrophosphatase/phosphodiesterase 1)
- Fas (Fas cell surface death receptor)
- Gja1 (gap junction protein, alpha 1)
- Gpc3 (glypican 3)
- Hectd1 (HECT domain E3 ubiquitin protein ligase 1)
- Hexim1 (hexamethylene bis-acetamide inducible 1)
- Hspg2 (perlecan (heparan sulfate proteoglycan 2))
- Ltbp1 (latent transforming growth factor beta binding protein 1)
- Megf8 (multiple EGF-like-domains 8)
- Nat8f5 (N-acetyltransferase 8 (GCN5-related) family member 5)
- Nrp1 (neuropilin 1)
- Pdpn (podoplanin)
- Plxnd1 (plexin D1)
- Rrm2b (ribonucleotide reductase M2 B (TP53 inducible))
- Ryr1 (ryanodine receptor 1, skeletal muscle)
- Sgcd (sarcoglycan, delta (dystrophin-associated glycoprotein))
- Smarca4 (SWI/SNF related, matrix associated, actin dependent regulator of chromatin, subfamily a, member 4)
- Sox4 (SRY (sex determining region Y)-box 4)
- Sufu (SUFU negative regulator of hedgehog signaling)
- Tdg (thymine DNA glycosylase)
- Tgfbr1 (transforming growth factor, beta receptor I)
- Tgfbr2 (transforming growth factor, beta receptor II)
- Vegfa (vascular endothelial growth factor A)
